TMEM161B (Homo sapiens): relations recorded in MSigDB transcription factor motif sets

TMEM161B has its expression controlled by AR; ELK1; ESRRA; ETS1; ETS2; GATA1; NRF1; SF1; TCF3; ZEB1.